# Gastrointestinal Tract

Organism: Homo sapiens
Source: miEAA, miRWalk Organs mature

microRNAs (5):
hsa-miR-20a-5p, hsa-miR-17-5p, hsa-miR-30e-5p, hsa-miR-20b-5p, hsa-miR-30c-5p
